Organism: Gallus gallus
Source: Gene Ontology annotations
Aspect: biological process
Evidence codes: IEA electronic annotation

Genes annotated directly (2):
- BGLAPL (bone gamma-carboxyglutamate protein like): involved in, IEA
- BGLAP (bone gamma-carboxyglutamate protein): involved in, IEA

Further genes annotated to more specific terms (2):
- GAS6 (growth arrest specific 6)
- POSTN (periostin)

GO term: response to vitamin K
Any process that results in a change in state or activity of a cell or an organism (in terms of movement, secretion, enzyme production, gene expression, etc.) as a result of a vitamin K stimulus.
Identifier: GO:0032571
Parent terms: is a response to vitamin; is a response to ketone
Child terms with annotated genes: cellular response to vitamin K (2)
